GO term: U2-type catalytic step 2 spliceosome
Species: Dictyostelium discoideum
Database: Gene Ontology annotations
Description: A spliceosomal complex that contains the U2, U5 and U6 snRNPs bound to a splicing intermediate in which the first catalytic cleavage of the 5' splice site has occurred. The precise subunit composition differs significantly from that of the catalytic step 1, or activated, spliceosome, and includes many proteins in addition to those found in the U2, U5 and U6 snRNPs.
Identifier: GO:0071007
Synonyms: major catalytic step 2 spliceosome
Parent terms: is a U2-type spliceosomal complex; is a catalytic step 2 spliceosome
Aspect: cellular component
Evidence codes: IBA biological aspect of ancestor; ISS sequence or structural similarity

Genes annotated directly (3):
- DDB_G0278819 (HAT repeat-containing protein): part of, ISS; IBA
- xab2 (TPR-like helical domain-containing protein): part of, ISS; IBA
- snrpF (LSM domain-containing protein): part of, ISS

Genes annotated directly: part of, IBA (5):
cwc2, DDB_G0271014, DDB_G0274995, DDB_G0290649, eftud2
